Organism: Drosophila melanogaster
Source: FlyBase phenotype annotations (phenotypic class, or the anatomical structure affected)

Genes whose perturbation gives this phenotype (1):
- acj6 (abnormal chemosensory jump 6): acj6<6> PMID:10804181

Phenotype: monopolar laminar cell L1
